# Lung Diseases, Interstitial

Organism: Homo sapiens
Source: Enrichr library PhenGenI Association 2021
Set type: genes mapped to variants associated with a trait
Resource: https://www.ncbi.nlm.nih.gov/gap/phegeni

Genes (47):
- ADAMTS7P4 (ADAMTS7 pseudogene 4)
- AKAP13 (A-kinase anchoring protein 13)
- ATP11A (ATPase phospholipid transporting 11A)
- AZGP1 (alpha-2-glycoprotein 1, zinc-binding)
- AZGP1P1 (AZGP1 pseudogene 1)
- BRSK2 (BR serine/threonine kinase 2)
- BTNL2 (butyrophilin like 2)
- CRHR1 (corticotropin releasing hormone receptor 1)
- CSMD1 (CUB and Sushi multiple domains 1)
- CTNNA3 (catenin alpha 3)
- DEPTOR (DEP domain containing MTOR interacting protein)
- DISP2 (dispatched RND transporter family member 2)
- DPP9 (dipeptidyl peptidase 9)
- DSP (desmoplakin)
- DUSP23 (dual specificity phosphatase 23)
- FAM13A (family with sequence similarity 13 member A)
- FCRL6 (Fc receptor like 6)
- HLA-DRA (major histocompatibility complex, class II, DR alpha)
- ITM2A (integral membrane protein 2A)
- IVD (isovaleryl-CoA dehydrogenase)
- KANSL1 (KAT8 regulatory NSL complex subunit 1)
- LINC01933 (long independently transcribed non-coding RNA 1933)
- LINC02210 (long independently transcribed non-coding RNA 2210)
- LRRC34 (leucine rich repeat containing 34)
- MAPT (microtubule associated protein tau)
- MAPT-AS1 (MAPT antisense RNA 1)
- MCM7 (minichromosome maintenance complex component 7)
- MIR106B (microRNA 106b)
- MIR25 (microRNA 25)
- MIR6744 (microRNA 6744)
- MIR93 (microRNA 93)
- MUC2 (mucin 2, oligomeric mucus/gel-forming)
- MUC5AC (mucin 5AC, oligomeric mucus/gel-forming)
- MUC5B (mucin 5B, oligomeric mucus/gel-forming)
- MUC6 (mucin 6, oligomeric mucus/gel-forming (gene/pseudogene))
- MYNN (myoneurin)
- NOTCH4 (notch receptor 4)
- NSF (N-ethylmaleimide sensitive factor, vesicle fusing ATPase)
- RNA5SP198 (RNA, 5S ribosomal pseudogene 198)
- SPPL2C (signal peptide peptidase like 2C)
- STN1 (STN1 subunit of CST complex)
- TBX22 (T-box transcription factor 22)
- TERT (telomerase reverse transcriptase)
- TOLLIP (toll interacting protein)
- TOLLIP-DT (TOLLIP divergent transcript)
- WNT3 (Wnt family member 3)
- ZKSCAN1 (zinc finger with KRAB and SCAN domains 1)
